embryonic camera-type eye morphogenesis
Gallus gallus, Gene Ontology annotations

The process in which the anatomical structures of the eye are generated and organized during embryonic development.

Identifier: GO:0048596
Parent terms: is a embryonic eye morphogenesis; part of embryonic camera-type eye development; part of camera-type eye morphogenesis
Child terms with annotated genes: optic vesicle morphogenesis (1); embryonic camera-type eye formation (7)
Aspect: biological process
Evidence codes: IEA electronic annotation

Genes annotated directly: involved in, IEA (4):
HIPK2 TH TBX2 KDM2B

Further genes annotated to more specific terms (8):
- WNT2B (Wnt family member 2B)
- PROX1 (prospero homeobox 1)
- SOX11 (SRY-box 11)
- PHACTR4 (phosphatase and actin regulator 4)
- STRA6 (stimulated by retinoic acid 6)
- SHH (sonic hedgehog)
- TWIST1 (twist family bHLH transcription factor 1)
- SIX3 (SIX homeobox 3)
